ZBTB11 (zinc finger and BTB domain containing 11)
Homo sapiens, ChEA3 tissue library, lymphatic

Content: genes co-expressed with the factor in samples of this tissue

Co-expressed genes (300):
MED23 CNOT6L ATG2B LEMD3 XRN1 PTPRC RICTOR CCDC66 IKZF1 ZNF654 VCPIP1 CCDC186 LINS1 FOXN2 ZBTB14 RBL2 PHC3 RASA2 EPB41 SP4 ZNF236 DDX6 ATP7A RSBN1 NAA16
P2RY10 PHIP TRAT1 ATP11B CDC42SE2 CYLD UBR2 CCDC93 SLFN5 PPP2R5C TRAPPC10 SLAIN1 RNF19A ZDHHC2 CEP85L CCNT1 EMB PHF12 HELB ITK RP11-213G2.3 EMSY SLF2 CEP350 IQGAP2
GPBP1 CLK4 ELF1 CHD6 FOXJ3 RAB8B IRAK4 MED13 MSL2 SLC4A7 PIK3R1 TRAV12-3 GPR155 SF3B1 TDP1 TNKS2 ZNF510 RFX7 SPG11 MYSM1 RLF TPP2 USP37 IKZF5 TRAV29DV5
CCSER2 MBNL1 UBR1 RBM39 TASOR ITCH ATR CASP8 HECA SUPT20H MBTD1 SMC5 DCAF17 KDM4C SENP1 DOCK11 CEP97 SP3 SLC38A1 ZNF776 PDE3B ANKHD1 RBM27 PUM2 PCNX1
STAG1 NCOA2 KDM3A KAT2B CCNT2 SARAF SIN3A UBE4A TMEM170A MRE11 RP11-632K20.7 LEPROTL1 RFX3 RORA PTCD3 EML4 GNA13 ZNF655 DOP1A CPSF6 KCNA3 TC2N CDKN1B ZNF548 ZBTB25
LPIN2 RPS6KA3 UBR5 ZNF507 KIF2A HIPK1 ZNF780A MGAT4A ZNF14 BRWD1 R3HCC1L RP11-835E18.4 NUP98 PCNX2 FYB1 ANKRA2 G2E3 PPP4R3A XPO4 CLK1 UHMK1 CRKL JMY CREBZF HEATR5B
BTAF1 PARP8 TRAV12-1 WIPF1 FBXO38 CD28 MED17 N4BP2L2 NEMP2 TRAV36DV7 USP45 TMEM71 TRAV14DV4 PRPS1P2 VWA8 SCAF11 BCLAF1 AP4E1 RNF169 NUFIP2 WDR48 ICE1 MORC3 EVI2A KDM5A
AKAP10 TTC14 MIS12 CELF1 ZMYM5 ARAP2 LNPEP NKTR GVINP1 USPL1 NUP153 PHF3 NAPB FAM13B MGA RP13-93L13.1 SIK3 RALGAPA1 DUSP16 ATG16L1 TRAPPC8 SPOCK2 ATM ETS1 MSL3
BICRAL CXCR4 SETDB2 PRP4K ZFP1 CRLF3 SMCHD1 DGKE PLCXD2 ITPRIPL1 JAK1 GPR174 RALGAPB ATXN7L1 MBP MON2 BBX KAT6A MTRR TET2 ZNF184 SCAF8 IL7R USP47 CHD2
GMCL1 TRAV23DV6 RABGAP1L CENPC PTAR1 HSPE1P18 NIPBL ARID4B BRD1 NR3C1 NSMAF USP34 MADD KDM2A UBASH3A DDHD1 PPWD1 HPCAL4 NCOA1 ZFC3H1 GPRIN3 WAPL BTN3A1 NPAT NIPAL3
RANBP2 OXSR1 PYHIN1 OGT CNOT1 UBXN7 MFSD6 NLRC3 PRKCQ BTN3A3 TUT7 SIKE1 TRAV22 PIGCP1 ZBTB24 ZNF586 HACE1 CYP2R1 BIRC3 RASGRP1 CEP78 CRYBG1 CLEC2D KLHL28 FBXL4
KANSL1 ARID2 TRAV19 MAP3K5 KANSL3 GFI1 MATR3 HACD4 TRERF1 RNF125 INVS TCAF2 ZFX TRAV24 ASB7 CARD8 GCNT4 RTTN ABHD18 KLF12 CEP57 OMA1 VAMP4 ANGEL2 PRDM10
